Reduced acetaldehyde dehydrogenase level
Homo sapiens, Human Phenotype Ontology gene annotations

Decreased level of acetaldehyde dehydrogenase (ALDH). ALDH and alcohol dehydrogenase (ADH) are the primary enzymes involved in alcohol metabolism.

Identifier: HP:0003533
Synonyms: Delayed oxidation of acetaldehyde
Parent terms: is a Abnormal circulating enzyme concentration or activity

Genes with this phenotype in their diseases (1):
- ALDH2 (aldehyde dehydrogenase 2 family member): Acute Alcohol Sensitivity (OMIM:610251)
